RNA metabolic process
Homo sapiens, Harmonizome dataset GO Biological Process Annotations 2025

The cellular chemical reactions and pathways involving RNA, ribonucleic acid, one of the two main type of nucleic acid, consisting of a long, unbranched macromolecule formed from ribonucleotides joined in 3',5'-phosphodiester linkage. (Gene Ontology, GO_0016070)

Link: http://amigo.geneontology.org/amigo/term/GO:0016070
Set type: biological process
Association: gene-biological process associations from curated gene annotations
Measurement: association by literature curation

Genes (64):
- ATXN2 (ataxin 2)
- ATXN2L (ataxin 2 like)
- BCDIN3D (BCDIN3 domain containing RNA methyltransferase)
- CDK5RAP1 (CDK5RAP1 mitochondrial tRNA methylthiotransferase)
- DDX17 (DEAD-box helicase 17)
- DDX24 (DEAD-box helicase 24)
- DDX54 (DEAD-box helicase 54)
- DICER1 (dicer 1, ribonuclease III)
- DIS3 (DIS3 exosome endoribonuclease and 3'-5' exoribonuclease)
- DIS3L (DIS3 like exosome 3'-5' exoribonuclease)
- DTD1 (D-aminoacyl-tRNA deacylase 1)
- DTD2 (D-aminoacyl-tRNA deacylase 2)
- EXOSC1 (exosome component 1)
- EXOSC10 (exosome component 10)
- EXOSC2 (exosome component 2)
- EXOSC3 (exosome component 3)
- EXOSC4 (exosome component 4)
- EXOSC5 (exosome component 5)
- EXOSC6 (exosome component 6)
- EXOSC7 (exosome component 7)
- EXOSC8 (exosome component 8)
- EXOSC9 (exosome component 9)
- FASTKD1 (FASTK mitochondrial RNA regulator 1)
- FASTKD4 (FASTK mitochondrial RNA regulator 4)
- FTO (FTO alpha-ketoglutarate dependent dioxygenase)
- HEATR1 (HEAT repeat containing 1)
- HNRNPD (heterogeneous nuclear ribonucleoprotein D)
- ISG20 (interferon stimulated exonuclease gene 20)
- KHSRP (KH-type splicing regulatory protein)
- MAPT (microtubule associated protein tau)
- MEPCE (methylphosphate capping enzyme)
- METTL2A (methyltransferase 2A, tRNA N3-cytidine)
- METTL2B (methyltransferase 2B, tRNA N3-cytidine)
- METTL8 (methyltransferase 8, tRNA N3-cytidine)
- MTREX (Mtr4 exosome RNA helicase)
- MYC (MYC proto-oncogene, bHLH transcription factor)
- MYG1 (MYG1 exonuclease)
- NCBP1 (nuclear cap binding protein subunit 1)
- NCBP2 (nuclear cap binding protein subunit 2)
- NIFK (nucleolar protein interacting with the FHA domain of MKI67)
- NUDT3 (nudix hydrolase 3)
- PABPC3 (poly(A) binding protein cytoplasmic 3)
- PABPC4 (poly(A) binding protein cytoplasmic 4)
- PARN (poly(A)-specific ribonuclease)
- PCBP2 (poly(rC) binding protein 2)
- PCBP3 (poly(rC) binding protein 3)
- PNPT1 (polyribonucleotide nucleotidyltransferase 1)
- PPP1R8 (protein phosphatase 1 regulatory subunit 8)
- RBFOX2 (RNA binding fox-1 homolog 2)
- RNASE2 (ribonuclease A family member 2)
- RNASE3 (ribonuclease A family member 3)
- RNASE6 (ribonuclease A family member 6)
- RNASEH1 (ribonuclease H1)
- RNASEH2A (ribonuclease H2 subunit A)
- RNASEH2B (ribonuclease H2 subunit B)
- RNASEH2C (ribonuclease H2 subunit C)
- RNASET2 (ribonuclease T2)
- SIDT2 (SID1 transmembrane family member 2)
- SUPV3L1 (Suv3 like RNA helicase)
- TUT4 (terminal uridylyl transferase 4)
- TUT7 (terminal uridylyl transferase 7)
- WDR74 (WD repeat domain 74)
- XPO5 (exportin 5)
- XRN2 (5'-3' exoribonuclease 2)
